Organism: Gallus gallus
Source: miRDB v6.0
Method: targets predicted by MirTarget, scored from 50 to 100; a score above 80 is most likely real

Predicted targets, score 80 to 90 (4):
- ZFHX3 (zinc finger homeobox 3)
- ZFX (zinc finger protein X)
- ATP2A2 (ATPase sarcoplasmic/endoplasmic reticulum Ca2+ transporting 2)
- PTF1A (pancreas specific transcription factor, 1a)

Predicted targets, score 90 to 100 (1):
- ZNF518B (zinc finger protein 518B)

microRNA: gga-miR-6648-3p
